Organism: Rattus norvegicus
Source: Alliance of Genome Resources disease annotations
Evidence codes: IEA electronic annotation

Associated genes (2):
- Igf1 (insulin-like growth factor 1): marker via orthology, IEA based on IGF1 (Hsa)
- Znhit3 (zinc finger, HIT-type containing 3): implicated via orthology, IEA based on ZNHIT3 (Hsa)

Disease: PEHO syndrome
A brain disease that is characterized by extreme cerebellar atrophy due to almost total granule neuron loss.
Identifier: DOID:0080539
Synonyms: infantile cerebellooptic atrophy; PEHO; progressive encephalopathy with edema, hypsarrhythmia, and optic atrophy
Parent terms: is a West syndrome; is a neurodegenerative disease; is a brain edema; is a optic atrophy
